GO term: amino-acid betaine transport
Species: Escherichia coli K-12
Database: Gene Ontology annotations
Description: The directed movement of betaine, the N-trimethyl derivative of an amino acid, into, out of or within a cell, or between cells, by means of some agent such as a transporter or pore.
Identifier: GO:0015838
Synonyms: betaine transport
Parent terms: is a quaternary ammonium group transport; is a modified amino acid transport
Child terms with annotated genes: carnitine transport (2); glycine betaine transport (11); 4-(trimethylammonio)butanoate transport (1)
Aspect: biological process
Evidence codes: NAS non-traceable author statement

Genes annotated directly (4):
- osmF (glycine betaine ABC transporter periplasmic binding protein OsmF): involved in, NAS PMID:26325238
- yehW (glycine betaine ABC transporter membrane subunit YehW): involved in, NAS PMID:26325238
- yehX (glycine betaine ABC transporter ATP binding subunit YehX): involved in, NAS PMID:26325238
- yehY (glycine betaine ABC transporter membrane subunit YehY): involved in, NAS PMID:26325238

Complexes and other annotated entities (1):
- Low affinity betaine ABC transporter complex: involved in, NAS PMID:26325238

Further genes annotated to more specific terms (8):
caiT, proP, proW, mdtI, emrE, proV, proX, mdtJ
